GO term: trehalose transmembrane transporter activity
Species: Saccharomyces cerevisiae S288C
Database: Gene Ontology annotations
Description: Enables the transfer of trehalose from one side of a membrane to the other. Trehalose is the disaccharide alpha-D-glucopyranosyl-alpha-D-glucopyranoside that acts of a reserve carbohydrate in certain fungi, algae and lichens.
Identifier: GO:0015574
Synonyms: trehalose permease activity
Parent terms: is a disaccharide transmembrane transporter activity
Aspect: molecular function
Evidence codes: IDA direct assay

Genes annotated directly (1):
- MAL11 (alpha-glucoside permease): enables, IDA PMID:12702465
